Cell type: Myeloid derived suppressor cell (MDSC), Peripheral blood, Breast Cancer
Species: Homo sapiens
Database: CellMarker 2.0
Cell Ontology: CL:0000889
Papers: SPARC Is a New Myeloid-Derived Suppressor Cell Marker Licensing Suppressive Activities. Frontiers in immunology 2019 (PMID 31281314)
Tissue: Peripheral blood
Condition: Breast Cancer

Marker genes (3):
- ITGAM (integrin subunit alpha M): experiment (PMID 31281314)
- SPARC (secreted protein acidic and cysteine rich): experiment (PMID 31281314)
- CD33 (CD33 molecule): experiment (PMID 31281314)
